polkappa
Homo sapiens, Harmonizome dataset GeneRIF Biological Term Annotations

Set type: biological term
Association: gene-biological term associations from literature-supported statements describing functions of genes
Measurement: association by literature curation

Genes (7):
POLL, TP53, POLI, POLH, POLK, POLM, RAD18
